Organism: Homo sapiens
Source: Harmonizome dataset CCLE Cell Line Gene Expression Profiles
Set type: cell line
Association: gene-cell line associations by differential expression of gene across cell lines
Measurement: gene expression by microarray

High expression (316):
ADAMTS5, ADAMTS19, TCF21, TMEM176B, CCL8, CSF1, TSHB, SYPL2, NBPF3, ITGA8, PAMR1, GSTM5, ANO4, TNFRSF11B, MRGPRF, WFDC1, INMT, USP46, CCL2, IL15RA, SVEP1, CCL11, PODN, LOC100506175, TRPA1,
TMEM176A, MUSK, PF4V1, TWSG1, CCDC68, TMTC1, TSPAN2, LPAR3, PITX1, WNT5B, GLT8D2, SGSH, FLT1, NSG1, MASP1, LRRN4CL, SLC14A1, CMKLR1, MMP19, PALLD, NFE2L2, FOXF1, CHRM2, CD14, FGF7,
COLEC10, NPY, NCKAP5, KCNJ6, GGT5, STOM, NPR2, FILIP1L, OGFRL1, GJD3, MOSPD2, DENND2A, SLC4A4, KCNE1, TMEM130, CCL7, CCL13, EDNRB, PCDH18, ADAMTS1, TBX2, ANGPTL2, RHBDF1, CEMIP, RND3,
REEP2, CDC50A, ANTXR1, BDKRB2, LAMA2, BMP2, SGIP1, PLAT, C1S, SLC39A13, EDNRA, RASSF2, BDKRB1, LHFPL6, DDIT4L, PSG4, CSGALNACT2, CNTN4, PARD3B, TGOLN2, BLTP1, GPR68, RECK, FIBIN, NKAPL,
SPATA18, CPED1, GABRA2, TALDO1, LOC728730, HSD17B2, ZFAND5, ACKR3, PLPP7, SLC35G2, LPAR1, TMEM47, PDGFRA, FRMPD4, ADD1, HEBP1, IKBIP, KRTAP1-5, ARRDC4, TEK, C17orf67, C1QTNF2, C1R, TEX26, PDE5A,
NABP1, PLIN3, CDC42EP2, ITFG1, FBLN5, RIPOR3, TPM2, VSTM4, MMP3, HOXA11, FARP1, KCNK12, RAB3B, PDCD1LG2, MAN2A1, SLC1A1, IL6ST, HGF, FNDC3A, THY1, EID1, ACTG2, TRIOBP, VAMP5, BDNF-AS,
GPC1, COL6A1, WNT2B, NEO1, NIPAL3, ASPG, FRY, SORBS3, POFUT2, ZNF295-AS1, TMEM220, CTSC, ADCY9, TRPC3, VCAM1, VAMP4, PLPP3, SCARF2, SGCB, MGAT5, MGAT1, NPHP3, DRAM1, CDS2, NEXN,
COL7A1, GLT8D1, ZSCAN20, IRAG1, CPPED1, ASCC3, TNFSF12, CSGALNACT1, NAALADL1, SCP2, ALPL, ARID5B, PRICKLE2, ERFE, PAQR5, PDPN, EMILIN1, LRRC2, CLDN23, F10, PARVA, NEGR1, PLEKHH2, SYT15, ERLEC1,
PTPRK, HS3ST1, NCSTN, MXRA8, LOC100505774, LBH, TMEM119, SHC4, SLC16A4, SLC16A2, RPS6KA2, MPHOSPH6, SPON2, RARS2, ADH1B, WWC2, DAB2, DIPK1A, TMEM184C, CTSK, ST3GAL5, LRP10, NKX2-3, PSG5, MAP3K5,
TSPAN4, PHACTR2, JAZF1, CDR2, MAGI2-AS3, CD44, DCTD, ST7L, SLC12A4, BTRC, MYLK, EFEMP2, STC1, ENG, SQOR, LBP, ADH5, WFS1, RCAN2, CD248, SLC2A10, PXDN, AGPAT3, GRK5, PSG9,
MAN1C1, GINM1, IL4R, ADGRE5, CIBAR1-DT, TSPAN12, MAP4K3, PTN, ADAMTS2, ECM1, IL24, CCDC71L, FGF9, TMEM115, ACO1, MICU3, CARD16, ZNF668, PRAF2, CLIP3, ABCC4, MFGE8, SMPDL3A, SALL1, NFIC,
FYCO1, SYDE1, ARHGAP20, PELO, DKK3, EFCC1, PRKG1, SCN5A, ADGRA2, SMPD1, LMOD1, MAPK3, DSEL, GAL3ST4, FAM114A1, GCK, PKIG, SH3RF3, ADAMTS9, CCDC107, TCTN3, HERPUD2, CYB5R3, APH1B, EIF2AK4,
KLHL29, BRIX1, CLMP, TPST1, SOD2, PRNP, UGGT2, TNS2, EVA1B, GALNT15, FAM20C, GCLM, BTBD9, ACVR1, PDLIM2, B3GALT2

Low expression (239):
LOC100506289, ZC3H8, RCC2, LOC100505811, H2BC6, NEURL4, BEND3, SPICE1, OTUD3, PAPOLG, PIGA, USP37, RNPS1, PRDM10-DT, LINC00470, PPP6R3, CTDSPL2, DDX18, CNOT6, XPO5, LSM2, XPO1, UMPS, CALB1, GEMIN2,
HMGB3, SAGE1, HAUS5, NEDD4L, ANP32A, FOXJ3, IMMP1L, H4C4, POLE, UCN, RFWD3, TMEM132B, MYH8, TRAV24, FAAP24, AP1AR, CABP7, YTHDF1, PPM1G, CMSS1, KANK4, RBM15, CHTF18, NXT1, NTAQ1,
SLC19A4P, NSUN2, INO80C, BCL7A, U2SURP, LHX1, OTX2, LRPPRC, TWNK, ANKZF1, JPT2, LOC100506473, GGCT, LPAR4, C19orf48P, NUP205, CDC7, PDIK1L, NRF1, YEATS4, SLC26A7, ADAM3A, DCAF12L2, SMIM8, GID8,
LIN9, H3C2, DKC1, CEP95, TRPM8, HCG4, DAAM1, FIGNL1, NFYC, TSN, PLS1, CDC6, IGLV4-60, GINS3, LINC00226, COL2A1, NARF, TCERG1L, SUCNR1, LINC00112, SAAL1, TSPAN7, SMARCC1, RPS24, ZBED3,
KRTAP4-6, POLR2H, ERG28, ATL2, TTF2, LIG1, AGPAT5, GEN1, ARK2C, LOC100130357, FBXO45, LRRC58, CHTOP, SETD1A, TCF20, AP1G2, DYRK2, SLC9B1, MTFP1, CEP83, CNOT10, KDM3A, MIER3, ATXN7L3B, MCM3,
MUC4, LOC100506827, PPAT, PNPT1, AKAP1, KANSL1, FAU, LOC100130458, BIK, DTX2, CCSAP, ABHD10, NASP, GSTCD, MERTK, CEP85, C2orf15, SNHG20, DNA2, TAF8, PHF6, LINC00113, ACTR3B, LOC100506999, FEN1,
MAZ, MATR3, LMNB1, PTBP3, AARS2, ESYT3, SIK1, NCOA5, SSBP1, PTGES3, ARHGAP19-SLIT1, WDHD1, KIF26A, CHRNA5, TUBD1, FKBP4, PRDM15, NDUFV1, CDK4, SUPV3L1, PANK3, TXNDC16, TEKT1, SS18L1, DDX55,
PLD4, SRSF1, GINS1, RFC2, OFD1, RND1, SLC52A1, TMEM182, PILRB, DSCC1, UBE2O, USP31, CDCA4, MCM2, MPPED2, LNX2, DCTPP1, CCKAR, POLE3, FLVCR1, PALB2, TNFRSF11A, RAD54B, CHAF1A, CENPH,
CCDC34, CASP2, HNRNPAB, RBM39, ZBED2, PPIH, HMGCS1, TXLNG, HSD17B1, UBE2I, HMGCR, HCFC1, H2AC17, CCDC77, RBM48, CYCS, SSRP1, SOCS7, FAM181A, MS4A14, DSN1, NOP16, CD200R1, CTCF, QTRT2,
PPBPP2, RPIA, NR2C2AP, DCP2, HSPA9, SLC25A5, MAB21L4, NET1, MRPL11, FAM117A, COL18A1-AS1, EIF2S3, SH3GL2, MRPS12

Gene list: HS675T
disease: colorectal cancer (Cell Line Ontology, CLO_0004038)
